negative regulation of NIK/NF-kappaB signaling (GO:1901223)
Mus musculus, miEAA, GO Annotations mature

microRNAs (2):
- mmu-miR-223-3p
- mmu-miR-155-5p
